Organism: Homo sapiens
Source: ChEA3 tissue library, heart
Content: genes co-expressed with the factor in samples of this tissue

Co-expressed genes (300):
RP11-758I14.3, B3GNT4, MMACHC, CAPN12, MTATP8P1, CCDC74BP1, RP11-341N2.5, DEGS2, SH2D7, CIMIP2A, ATP6V1C2, RSPO2, GTF2IRD1P1, RNASEK-C17orf49, FOXQ1, FSCN3, RSPH9, TTC22, RP11-290O12.1, POU5F1B, NACA4P, AC009245.3, S100Z, DDTL, TFAP2A,
CNTD1, RPL23AP61, CATSPERH, GPR37L1, CLDN22, PITX1, APOC1P1, RPL23AP57, BRF2, RPS28, CLDN10, P2RX5-TAX1BP3, KMO, CTD-2192J16.22, RPS19, EIF5AL1, RP11-468E2.2, C1orf56, RPL23AP31, CXCL14, GATC, RPL10AP6, MED15P9, RPS23, RP11-356M20.2,
CRH, B3GAT2, RPL17-C18orf32, SLC19A1, NEUROD1, CST4, P2RY11, RPL37A, RAD9A, FOXP3, CLEC1B, EME1, ZBED2, ERN2, DEFA6, RPLP1, SNX22, RPS27A, NKAIN4, CCDC152, RPS2P7, PABPC3, HPCA, RP11-312J18.5, LDLRAD2,
AP000568.2, DOC2A, ATP12A, RPL31P11, GS1-309P15.4, RPL12P13, HPGD, SYCE1L, CENATAC, SLC30A8, CMTM7, GS1-393G12.13, DLX5, GPR87, PRICKLE4, PDZD7, CLUL1, TBCA, CABP7, GSTA3, RP1-292B18.1, GPR83, NAP1L1P3, KLLN, EGFL8,
RPS14, XAGE2, RP1-296G17.3, RPL23AP38, DMRT1, SNRPB2, PSMC1P10, PFDN4, EGFL6, RP11-350G24.2, RP11-529J17.3, PRAC1, RPS2P55, NUDT17, AMZ2P1, GCC1, RP11-179A10.2, SNRPF, GRIN3B, RPL34, S100A14, DAQB-143M3.10, RPL36A, RPL21P134, CENPW,
RPL38, C5orf63, PLD4, SYCP3, TXNDC17, SST, NR1I3, RP11-561B11.2, PROSER2, TVP23A, PDGFA, MAGEA3, HMGN1P38, RP11-38O23.4, CTB-96E2.2, EPSTI1, DMRTA2, RPA3, HMGB1P5, NUCKS1P1, UNC93A, GGACT, SPAG8, PCMTD1P7, RNF39,
EIF2S2P3, AL928654.7, BEX5, RP11-804M7.1, CASKIN1, RP11-112J1.1, XCL1, LRRC75A, TRMT112, CCN6, CTSE, RPL35A, XXBAC-BCX105D18.9, SDR16C5, DPP10, NEUROD2, RPL37, RPS26, RP5-928E24.4, FIMP1, TREH, TOMM20L, PTRHD1, DLX6, OXGR1,
HOXD11, SEM1, RP11-366M4.1, SNRPG, RPSAP48, GLCCI1, RPL31, FGF23, IL18BP, PAGE4, FAM133DP, TMEM92, RP11-435I10.4, NSA2, COMMD6, GATA3, SNX6P1, FGF20, TMEM229A, PPT2-EGFL8, CLVS1, NOG, TPM4P1, NECTIN4, CETN3,
NSUN5P2, SPDYA, ZNF428, CAMLG, RBIS, ARSG, MCMDC2, HOXD13, ZNF736P9Y, HSH2D, SLC4A5, PHYKPL, RPL41, TMA7, TNIP3, BOLA2, AGBL5, WNT16, ST13P12, PCDH11Y, PLAC8, RP11-1099M24.7, DPPA3, RP1-190J20.2, NLRP8,
TMEM79, GPR62, CTD-2062F14.2, CNIH4, CCNI2, RPS6P22, ECEL1P2, RP11-367E12.4, CALY, C1D, SETD6, SLC6A15, SPATS2L, PTCD1, TNFSF15, RPS3, PCDHA12, TMA16, RP11-315D16.2, PHLDA2, GSTA2, RPL31P63, SUPT3H, PET100, RPL27A,
SRP14, POLR2E, TOMM7, CTC-479C5.12, PCMTD1P2, PRSS16, RASSF6, RPS21, METTL5, TFPI2, RP11-486M3.3, EIF2S2, RP11-49K24.6, PCDHA5, SCML2P1, NCR1, LSM8, NODAL, AJAP1, CD72, AC005795.1, ARG2, EEF1A1P25, LYPD4, RPS6P12,
CYB5A, RP11-253E3.1, CALML4, SNRNP27, PNRC2P1, POMP, TMEM200B, ANKS1B, AC133965.1, KCNK12, AICDA, SERP1, DMRT3, RIMS2, RPS27L, GJB1, SERF1A, ACOT4, IER3IP1, CYRIB, FRG1, XKR6, TSEN34, GGTLC2, KLK2

Transcription factor: HOXA13 (homeobox A13)
